# ARID3A (AT-rich interaction domain 3A)

Organism: Homo sapiens
Source: ChEA3 tissue library, upper GI
Content: genes co-expressed with the factor in samples of this tissue

Co-expressed genes (300):
PPARA, RP11-179A10.2, NR6A1, RP11-93O17.2, PRCP, FADS3, OSBPL6, SHOX, SLC3A1, SLC13A5, PLEKHA3, PCDHGA10, RP5-994D16.11, ZNF26, SLC2A4, ME2, TRIM41, SYT14, RIC8B, OR9Q1, NTNG1, ZNF268, MIXL1, TPH1, MYOG,
CTD-2299E8.1, WIPF3, ADAM17, SLC30A7, RP11-154D6.2, AC006509.7, GPM6A, SPATA4, TTC39C, EYA1, GRIN2A, RP11-617J18.1, MIA2, PCDHB1, SLC60A2P1, PLD5, GTF2IP13, PCNX2, HTATSF1P1, BAP1, GCNT4, CDIN1, RDH11, RP11-484L7.1, GMFB,
SLITRK2, HMGN1P14, BICC1, PTEN, NABP1, ANKRD1, ARHGEF26, TTC19, SCIN, SRGAP1, NKX3-1, TMEM106B, PPM1N, RP11-229P13.2, TRABD2A, HS3ST1, SPATA17, NOG, PRRG3, SENP7, PLCE1, SCYL3, SIX3, LCMT2, ZBTB20,
RP13-93L13.2, ZNF414, CCNI2, USP8, ZNF70, WDR43, DCD, SULT1A1, GIGYF1, APOOL, SLX4IP, COX7B, MSR1, LRTM1, RP11-628J14.1, RP5-928E24.4, AVL9, AC000367.1, SINHCAFP3, UGT2B11, SENP5, RIT1, ZNF426, CRB1, ATAD3C,
KLLN, RP11-290O12.1, GSTM3, ZNF397, RP11-354K4.1, USF1, CADPS, RPSAP48, MIMS1, SDC3, PLA2G4C, UBE2W, RP11-694O4.1, ADH6, ESRRB, CACNA1A, SOCS2, RPS3AP46, RP11-217O12.1, RP11-38O23.4, CARD8, GBP1P1, MACC1, MMAB, ZNF280B,
RIC3, RP11-325O24.5, SRSF6, IREB2, FGF8, ZNHIT1, HEPACAM, RP11-480O10.2, RP11-334E6.2, RP11-24B13.2, GABBR2, BMPR1B, UBXN6, TULP4, RNASEH2B, CPEB1, BTBD7P1, PARD6B, RBM22P2, KLHL34, B3GAT2, ZNF7, NMD3, EEF1A1P31, KAT7,
CHMP3, HS3ST3B1, LMOD3, BZW1, ZNF83, MAFF, L2HGDH, FOXP1, GJD2, RP3-455H14.1, CTD-2062F14.2, TFDP2, FAM124A, BROX, SLITRK4, BTN3A2, AC008810.1, AL135745.1, NPM1P40, PGBD4, ZNF688, PAX5, FGF12, DPP6, GDPGP1,
MAEA, ZNF100, FAM107A, ZNF557, MIX23, UBE2D4, TNRC6B, MAST4, CDH6, EMX2, PCDHA5, PAN3, RP11-22C8.1, TTC39B, KPNB1, RNF152, HMGB1P32, LMO3, SEZ6, MTO1, MARCHF6, YIPF4, IRF2BPL, CPB1, TNFRSF13C,
LLNLF-187D8.1, FBXO33, PIAS2, RP11-536C10.14, CA14, OR2AH1P, KANK1, H4C15, PDK1, RP11-358L22.2, CAMK2B, TMTC3, PLA2R1, EIF3KP3, KIAA1210, CNTLN, APOBEC3D, NEUROD2, ASB8, ITGAX, KCNJ3, ERBB3, CHST12, RP1-34L19.1, SCAND2P,
LYPD4, GPR35, SPG7, KLHL30, ZNF302, EIF3LP3, TRBVB, ZSWIM1, RGS16, SHH, CNNM2, REX1BD, TIMM50, MLLT3, SLC25A48, TMEM144, USP28, PRRT2, RPL32P28, USP27X, RAPGEF4, CNOT6L, AC004386.4, NAALADL2, DYTN,
RPGRIP1, RP11-677O4.4, OR4C50P, RNF6P1, SLC24A2, RPS14P4, RPSAP67, HSPE1P16, NDUFS5P5, GTF2H5, AC109486.1, SRGAP2B, RP11-521P1.1, RP11-93H10.1, RP11-347C12.9, RPF2P1, HSPA8P17, RNF122, C10orf67, RAD54L2, DPPA3P2, OR8H2, FBXL18, THUMPD1P1, LYRM1,
SFI1, RPS26P8, RPS2P41, BACH2, ATP5F1A, RP11-744O11.2, MTHFD2P1, DMWD, AC005351.1, AC025750.7, SOX11, PSMB9, KXD1, RPL23AP26, C2CD2L, RP11-77P16.1, GVINP2, FBXL17, PA2G4P1, UBE2V2P1, NF1P6, RP1-321E8.4, POLR1C, LRRC69, EML6
